Organism: Homo sapiens
Source: miEAA, GO Annotations indirect mature

microRNAs (6):
hsa-miR-1-3p, hsa-miR-128-3p, hsa-miR-146a-5p, hsa-miR-155-5p, hsa-miR-15b-5p, hsa-miR-7-5p

microRNA set: positive regulation of CD8-positive, alpha-beta cytotoxic T cell extravasation (GO:2000454)
